# Somatroph axis (GH) and its relationship to dietary restriction and aging

Organism: Homo sapiens
Source: miEAA, miRPathDB WikiPathways mature

microRNAs (57):
- hsa-let-7c-5p
- hsa-miR-100-5p
- hsa-miR-105-5p
- hsa-miR-106b-3p
- hsa-miR-10b-5p
- hsa-miR-125a-5p
- hsa-miR-125b-5p
- hsa-miR-126-3p
- hsa-miR-1271-5p
- hsa-miR-128-3p
- hsa-miR-132-3p
- hsa-miR-133b
- hsa-miR-138-5p
- hsa-miR-141-3p
- hsa-miR-142-5p
- hsa-miR-143-3p
- hsa-miR-144-3p
- hsa-miR-152-3p
- hsa-miR-153-3p
- hsa-miR-155-3p
- hsa-miR-155-5p
- hsa-miR-181b-5p
- hsa-miR-182-5p
- hsa-miR-185-5p
- hsa-miR-196a-5p
- hsa-miR-196b-5p
- hsa-miR-19a-3p
- hsa-miR-200c-3p
- hsa-miR-206
- hsa-miR-21-5p
- hsa-miR-22-3p
- hsa-miR-223-3p
- hsa-miR-224-5p
- hsa-miR-23b-3p
- hsa-miR-29c-3p
- hsa-miR-302a-3p
- hsa-miR-3191-5p
- hsa-miR-34a-3p
- hsa-miR-34a-5p
- hsa-miR-376a-3p
- hsa-miR-378a-3p
- hsa-miR-486-5p
- hsa-miR-492
- hsa-miR-494-3p
- hsa-miR-496
- hsa-miR-497-5p
- hsa-miR-518c-5p
- hsa-miR-520c-3p
- hsa-miR-543
- hsa-miR-548as-3p
- hsa-miR-548at-5p
- hsa-miR-6764-3p
- hsa-miR-6824-3p
- hsa-miR-9-5p
- hsa-miR-96-5p
- hsa-miR-99a-5p
- hsa-miR-99b-5p
